GO term: L-glutamate dehydrogenase (NAD+) activity
Species: Caenorhabditis elegans
Database: Gene Ontology annotations
Description: Catalysis of the reaction: L-glutamate + NAD+ + H2O = 2-oxoglutarate + NH4+ + NADH + H+.
Identifier: GO:0004352
Parent terms: is a L-glutamate dehydrogenase [NAD(P)+] activity
Aspect: molecular function
Evidence codes: IBA biological aspect of ancestor; IEA electronic annotation

Genes annotated directly (1):
- gdh-1 (Glutamate dehydrogenase): enables, IBA; IEA
